microRNA: rno-miR-30e-3p
Species: Rattus norvegicus
Database: miRDB v6.0
Method: targets predicted by MirTarget, scored from 50 to 100; a score above 80 is most likely real

Predicted targets, score 80 to 90 (86):
Ror1, Slc24a2, Kifap3, Cpsf2, Nap1l2, Dazl, Thoc2, Relt, Peg12, Prdm11, Qtrt2, Abcg2, Macir, Fchsd2, Usp24, Ccr1, Tnfaip1, Radx, Six4, Atxn3, Cep162, Pno1, Tmem47, Ypel5, Mcm8,
Stox2, Tmem41b, Vgll2, Stk17b, Fdx1, Dhx9, Runx2, Nabp1, Capn6, Cyth3, Piwil4, Glra2, Mbtps2, Smim11, Hcls1, Runx1t1, Fat1, Zdhhc21, Ppp1r1c, Dph3, Selp, Gria4, Nup153, Irs1, Ppat,
Csnk1g3, B4galt6, Cdkn1b, Zc3h11d, Rock2, Camsap1, Eaf1, Ankrd44, Clec7a, Elk3, Bccip, Marcks, Nemp1, Slc12a6, Cdk14, Kcnb1, Plscr1, Tram1l1, Ermn, Meox2, Cdk17, Tmem132b, Vom2r32, Map1b, Epgn,
Otud6b, Slc7a11, Hs3st5, Ttpal, Ell3, Luc7l3, Zfp612, Serpine1, Tiam1, Ube2f, Rgs7

Predicted targets, score 90 to 100 (39):
- Acyp2 (acylphosphatase 2)
- Ankrd13c (ankyrin repeat domain 13C)
- Aqp4 (aquaporin 4)
- Arf6 (ARF GTPase 6)
- Arid4a (AT-rich interaction domain 4A)
- C2h4orf46 (similar to human chromosome 4 open reading frame 46)
- Cav1 (caveolin 1)
- Ccdc184 (coiled-coil domain containing 184)
- Ccdc80 (coiled-coil domain containing 80)
- Ccng1 (cyclin G1)
- Cdc73 (cell division cycle 73)
- Cebpz (CCAAT/enhancer binding protein zeta)
- Crebbp (CREB binding lysine acetyltransferase)
- Donson (DNA replication fork stabilization factor DONSON)
- Elapor2 (endosome-lysosome associated apoptosis and autophagy regulator family member 2)
- Emc4 (ER membrane protein complex subunit 4)
- Fam151b (family with sequence similarity 151, member B)
- Gcnt2 (glucosaminyl (N-acetyl) transferase 2)
- Golm2 (golgi membrane protein 2)
- Hace1 (HECT domain and ankyrin repeat containing, E3 ubiquitin protein ligase 1)
- Hira (histone cell cycle regulator)
- Kpnb1 (karyopherin subunit beta 1)
- Lrrtm2 (leucine rich repeat transmembrane neuronal 2)
- Magt1 (magnesium transporter 1)
- Mak16 (MAK16 homolog)
- Mmp12 (matrix metallopeptidase 12)
- Naa15 (N(alpha)-acetyltransferase 15, NatA auxiliary subunit)
- Prkaa1 (protein kinase AMP-activated catalytic subunit alpha 1)
- Ralb (RAS like proto-oncogene B)
- Rarb (retinoic acid receptor, beta)
- Rep15 (RAB15 effector protein)
- Sirt3 (sirtuin 3)
- Slc25a33 (solute carrier family 25 member 33)
- Tnrc6b (trinucleotide repeat containing adaptor 6B)
- Tob1 (transducer of ErbB-2.1)
- Traf6 (TNF receptor associated factor 6)
- Tshr (thyroid stimulating hormone receptor)
- Tspan13 (tetraspanin 13)
- Usp1 (ubiquitin specific peptidase 1)

Transcript models since retired from RefSeq, score 80 or more (1):
- NM_022857
